positive regulation of tumor necrosis factor (ligand) superfamily member 11 production (GO:2000309)
Mus musculus, miEAA, GO Annotations indirect mature

microRNAs (2):
- mmu-miR-125a-5p
- mmu-miR-146a-5p
